Organism: Homo sapiens
Source: miEAA, miRPathDB GO Biological process mature

microRNAs (20):
- hsa-miR-140-5p
- hsa-miR-144-3p
- hsa-miR-149-5p
- hsa-miR-182-5p
- hsa-miR-195-5p
- hsa-miR-200c-3p
- hsa-miR-203a-3p
- hsa-miR-205-5p
- hsa-miR-21-5p
- hsa-miR-214-3p
- hsa-miR-219a-5p
- hsa-miR-3201
- hsa-miR-34c-5p
- hsa-miR-424-5p
- hsa-miR-431-3p
- hsa-miR-451a
- hsa-miR-4666a-3p
- hsa-miR-4791
- hsa-miR-497-5p
- hsa-miR-503-5p

microRNA set: embryonic limb morphogenesis
